abnormal endocochlear potential
Mus musculus (genes given as human orthologs), Harmonizome dataset MPO Gene-Phenotype Associations

any alterations in the electrical potential difference (+80 - 100 mV) between the endolymphatic and perilymphatic compartments of the cochlea; this potential is generated by the stria vascularis (Mammalian Phenotype Ontology, MP_0002630)

Link: http://www.informatics.jax.org/searches/Phat.cgi?id=MP:0002630
Set type: phenotype
Association: gene-phenotype associations from phenotyping studies of knockout mice
Measurement: association by various assays depending on phenotype

Genes (16):
- ATP6V0A4 (ATPase H+ transporting V0 subunit a4)
- CLDN11 (claudin 11)
- ESPN (espin)
- FBXO11 (F-box protein 11)
- FGFR1 (fibroblast growth factor receptor 1)
- FOXI1 (forkhead box I1)
- GJB6 (gap junction protein beta 6)
- GRID1 (glutamate ionotropic receptor delta type subunit 1)
- KCNJ10 (potassium inwardly rectifying channel subfamily J member 10)
- KIT (KIT proto-oncogene, receptor tyrosine kinase)
- POU3F4 (POU class 3 homeobox 4)
- SCARB2 (scavenger receptor class B member 2)
- SLC12A6 (solute carrier family 12 member 6)
- SLC26A4 (solute carrier family 26 member 4)
- SLC4A11 (solute carrier family 4 member 11)
- TYRP1 (tyrosinase related protein 1)
